Cell type: CD8+ T cell, Bone marrow, Melanoma
Species: Homo sapiens
Database: CellMarker 2.0
Cell Ontology: CL:0000625
Papers: Tim-3 mediates T cell trogocytosis to limit antitumor immunity. The Journal of clinical investigation 2022 (PMID 35316223)
Tissue: Bone marrow
Condition: Melanoma

Marker genes (1):
- APC (APC regulator of Wnt signaling pathway): experiment (PMID 35316223)
